# Amyloidosis

Organism: Homo sapiens
Source: Harmonizome dataset DISEASES Curated Gene-Disease Association Evidence Scores 2025
Set type: disease
Association: gene-disease associations by integrating evidence from manual literature curation
Measurement: association by literature curation

An acquired metabolic disease that involves abnormal deposited of amyloid proteins in organs and/or tissues. (Human Disease Ontology, DOID_9120)

Genes (70):
ACTA2, ACTG1, CLU, AZGP1, APOA2, APOA4, TGFBI, INS, HBZ, HBB, FN1, DBN1, LGALS7, ABCA7, OSMR, SDC3, TREM2, ALB, APCS, TTR, SERPINA1, LAMA1, CST3, C3, C9,
SAA1, SAA2, SORL1, GSN, LECT2, A2M, TACSTD2, IL31RA, TNFRSF1A, SDC2, SDC1, APP, B2M, ITM2B, HSPG2, MEFV, APOC3, APOC2, SERPINA3, LACRT, FGA, LYZ, DCD, EEF1A1, GPC1,
ADAM10, TM2D3, MFGE8, SEMG1, PPP5C, APOA1, PSEN1, PSEN2, NLRP3, GPNMB, ACTB, AGRN, PRNP, KRT14, APOE, ODAM, KRT5, KRT1, NPPA, UNC5C
